mitogen-activated protein kinase binding
Arabidopsis thaliana, Gene Ontology annotations

Binding to a mitogen-activated protein kinase.

Identifier: GO:0051019
Synonyms: MAP kinase binding; MAPK binding
Parent terms: is a protein kinase binding
Aspect: molecular function
Evidence codes: IPI physical interaction

Genes annotated directly (2):
- VIP1 (VIRE2-interacting protein 1): enables, IPI with MPK3 PMID:17947581
- MKK6 (MAP kinase kinase 6): enables, IPI with MPK4 PMID:30185442
